Organism: Mus musculus
Source: miEAA, miRTarBase mature

microRNAs (6):
- mmu-miR-298-5p
- mmu-miR-9-5p
- mmu-miR-340-5p
- mmu-miR-181a-5p
- mmu-miR-362-5p
- mmu-miR-709

microRNA set: Cdan1
